Disease: Mitochondrial Cytopathy
Species: Rattus norvegicus
Database: Rat Genome Database disease ontology annotations
Description: Mitochondrial cytopathies are a diverse group of inherited and acquired disorders that result in inadequate energy production. They can be caused by inheritable genetic mutations, acquired somatic mutations, exposure to toxins (including some prescription medications), and the aging process itself. In addition, a number of well-described diseases can decrease mitochondrial energy production; these include hyperthyroidism, hypothyroidism, and hyperlipidemia.
Identifier: DOID:9003594
Parent terms: is a mitochondrial metabolism disease
Child terms with annotated genes: Kearns-Sayre syndrome (4); mitochondrial myopathy (76)
Evidence codes: ISO sequence orthology

Genes annotated directly (2):
- mt-Cytb (cytochrome b, mitochondrial): ISO from ClinVar PMID:28027978
- mt-Nd6 (NADH dehydrogenase 6, mitochondrial): ISO from ClinVar PMID:28027978

Further genes annotated to more specific terms (74):
Dnm1l, Mff, Aqp4, Aifm1, Tmem70, Ndufs2, Polg2, Gfer, Tfam, mt-Co3, mt-Nd5, Adck2, Rnaseh1, Coq7, Ndufs1, Mtfmt, Trmu, Tsfm, Chchd10, Pms2, mt-Nd1, mt-Atp6, Il6, Foxred1, Dna2,
Ndufv2, Cox15, Sod2, Ryr1, Rcbtb2, Msto1, Fdx2, Dcc, Tnf, Il1b, Il1a, mt-Nd3, Slirp, Pus1, Timm50, Slc25a4, Sucla2, Fbxl4, Cox10, Ncaph2, Echs1, Vdac1, Eya1, Mgme1, Robo3,
Coa5, Mtrfr, Polg, Rrm2b, Tymp, mt-Co2, mt-Co1, Sod1, Ppargc1a, Yars2, Pnpla8, Lars2, Opa1, Th, Camkmt, Polrmt, Tk2, Fbn2, Dguok, Top3a, Twnk, Rrm1, Coa6, mt-Nd4
